# Cornelia de Lange syndrome ORPHA:199

Organism: Homo sapiens
Source: Enrichr library Orphanet Augmented 2021
Set type: genes associated with a disease
Resource: http://www.orphadata.org/

Genes (105):
- HUWE1 (HECT, UBA and WWE domain containing E3 ubiquitin protein ligase 1)
- CEP290 (centrosomal protein 290)
- CCAR1 (cell division cycle and apoptosis regulator 1)
- RBM26 (RNA binding motif protein 26)
- USP37 (ubiquitin specific peptidase 37)
- DDX46 (DEAD-box helicase 46)
- KMT2A (lysine methyltransferase 2A)
- TOPBP1 (DNA topoisomerase II binding protein 1)
- PHF3 (PHD finger protein 3)
- CASP8AP2 (caspase 8 associated protein 2)
- PRRC2C (proline rich coiled-coil 2C)
- PRKDC (protein kinase, DNA-activated, catalytic subunit)
- ARID2 (AT-rich interaction domain 2)
- PNN (pinin, desmosome associated protein)
- FANCM (FA complementation group M)
- AHCTF1 (AT-hook containing transcription factor 1)
- SMC4 (structural maintenance of chromosomes 4)
- SMC2 (structural maintenance of chromosomes 2)
- PHF6 (PHD finger protein 6)
- ZMYM4 (zinc finger MYM-type containing 4)
- KIF20B (kinesin family member 20B)
- ANAPC1 (anaphase promoting complex subunit 1)
- SUZ12 (SUZ12 polycomb repressive complex 2 subunit)
- SMARCC1 (SWI/SNF related BAF chromatin remodeling complex subunit C1)
- YLPM1 (YLP motif containing 1)
- PRPF40A (pre-mRNA processing factor 40A)
- NUP155 (nucleoporin 155)
- MDN1 (midasin AAA ATPase 1)
- HNRNPR (heterogeneous nuclear ribonucleoprotein R)
- FUBP1 (far upstream element binding protein 1)
- HDAC8 (histone deacetylase 8)
- EMSY (EMSY transcriptional repressor, BRCA2 interacting)
- SASS6 (SAS-6 centriolar assembly protein)
- IREB2 (iron responsive element binding protein 2)
- SETD5 (SET domain containing 5)
- SFPQ (splicing factor proline and glutamine rich)
- DROSHA (drosha ribonuclease III)
- TPR (translocated promoter region, nuclear basket protein)
- QSER1 (glutamine and serine rich 1)
- RFX7 (regulatory factor X7)
- CEP152 (centrosomal protein 152)
- SMARCAD1 (SNF2 related chromatin remodeling ATPase with DExD box 1)
- SMARCA5 (SNF2 related chromatin remodeling ATPase 5)
- NIPBL (NIPBL cohesin loading factor)
- XPO1 (exportin 1)
- INTS2 (integrator complex subunit 2)
- CPAP (centrosome assembly and centriole elongation protein)
- RAD21 (RAD21 cohesin complex component)
- MED1 (mediator complex subunit 1)
- ATAD5 (ATPase family AAA domain containing 5)
- ANKRD17 (ankyrin repeat domain 17)
- MPHOSPH9 (M-phase phosphoprotein 9)
- NUP153 (nucleoporin 153)
- PDS5B (PDS5 cohesin associated factor B)
- UBR5 (ubiquitin protein ligase E3 component n-recognin 5)
- THOC2 (THO complex subunit 2)
- SETD2 (SET domain containing 2, histone lysine methyltransferase)
- BDP1 (BDP1 general transcription factor IIIB subunit)
- RIF1 (replication timing regulatory factor 1)
- MSH6 (mutS homolog 6)
- U2SURP (U2 snRNP associated SURP domain containing)
- CKAP5 (cytoskeleton associated protein 5)
- CCDC14 (coiled-coil domain containing 14)
- DHX9 (DExH-box helicase 9)
- BCLAF1 (BCL2 associated transcription factor 1)
- HAUS6 (HAUS augmin like complex subunit 6)
- PDS5A (PDS5 cohesin associated factor A)
- PRP4K (pre-mRNA processing factor kinase PRP4K)
- RFC1 (replication factor C subunit 1)
- DHX36 (DEAH-box helicase 36)
- HEATR1 (HEAT repeat containing 1)
- CEP295 (centrosomal protein 295)
- BAZ1B (bromodomain adjacent to zinc finger domain 1B)
- ADNP (activity dependent neuroprotector homeobox)
- ZGRF1 (zinc finger GRF-type containing 1)
- CDK12 (cyclin dependent kinase 12)
- PHIP (PHIP subunit of CUL4-Ring ligase complex)
- TOP2B (DNA topoisomerase II beta)
- TASOR2 (transcription activation suppressor family member 2)
- CPSF6 (cleavage and polyadenylation specific factor 6)
- HNRNPU (heterogeneous nuclear ribonucleoprotein U)
- SUPT16H (SPT16 homolog, facilitates chromatin remodeling subunit)
- PAXBP1 (PAX3 and PAX7 binding protein 1)
- SMC1A (structural maintenance of chromosomes 1A)
- SON (SON DNA and RNA binding protein)
- ZNF280C (zinc finger protein 280C)
- BPTF (bromodomain PHD finger transcription factor)
- CTDSPL2 (CTD small phosphatase like 2)
- RANBP2 (RAN binding protein 2)
- NUP160 (nucleoporin 160)
- NAA25 (N-alpha-acetyltransferase 25, NatB auxiliary subunit)
- SMC3 (structural maintenance of chromosomes 3)
- RBM12B (RNA binding motif protein 12B)
- POLA1 (DNA polymerase alpha 1, catalytic subunit)
- MCM8 (minichromosome maintenance 8 homologous recombination repair factor)
- KNTC1 (kinetochore associated 1)
- PAXIP1 (PAX interacting protein 1)
- WRN (WRN RecQ like helicase)
- ALMS1 (ALMS1 centrosome and basal body associated protein)
- TAF2 (TATA-box binding protein associated factor 2)
- ICE1 (interactor of little elongation complex ELL subunit 1)
- EIF3A (eukaryotic translation initiation factor 3 subunit A)
- MATR3 (matrin 3)
- NAA15 (N-alpha-acetyltransferase 15, NatA auxiliary subunit)
- TCERG1 (transcription elongation regulator 1)
